Organism: Homo sapiens
Source: Enrichr library GWAS Catalog 2025
Set type: genes mapped to variants associated with a trait
Resource: https://www.ebi.ac.uk/gwas

Genes (42):
- AGBL1 (AGBL carboxypeptidase 1)
- BEST3 (bestrophin 3)
- BMP4 (bone morphogenetic protein 4)
- BTBD3 (BTB domain containing 3)
- C8B (complement C8 beta chain)
- CALN1 (calneuron 1)
- CCT2 (chaperonin containing TCP1 subunit 2)
- CHST11 (carbohydrate sulfotransferase 11)
- COG8 (component of oligomeric golgi complex 8)
- CSTF2T (cleavage stimulation factor subunit 2 tau variant)
- DAB1 (DAB adaptor protein 1)
- DENND4A (DENN domain containing 4A)
- DKK1 (dickkopf Wnt signaling pathway inhibitor 1)
- FRS2 (fibroblast growth factor receptor substrate 2)
- GALNT17 (polypeptide N-acetylgalactosaminyltransferase 17)
- GOLM1 (golgi membrane protein 1)
- HBB (hemoglobin subunit beta)
- HBD (hemoglobin subunit delta)
- HBE1 (hemoglobin subunit epsilon 1)
- HBG1 (hemoglobin subunit gamma 1)
- HBG2 (hemoglobin subunit gamma 2)
- KCNE4 (potassium voltage-gated channel subfamily E regulatory subunit 4)
- LRRC10 (leucine rich repeat containing 10)
- LRRTM4 (leucine rich repeat transmembrane neuronal 4)
- NAA35 (N-alpha-acetyltransferase 35, NatC auxiliary subunit)
- NIP7 (nucleolar pre-rRNA processing protein NIP7)
- OR51B2 (olfactory receptor family 51 subfamily B member 2)
- OR51B4 (olfactory receptor family 51 subfamily B member 4)
- OR51B5 (olfactory receptor family 51 subfamily B member 5)
- OR51B6 (olfactory receptor family 51 subfamily B member 6)
- OR51V1 (olfactory receptor family 51 subfamily V member 1)
- PDF (peptide deformylase, mitochondrial)
- PRKG1 (protein kinase cGMP-dependent 1)
- RAB3IP (RAB3A interacting protein)
- SLC16A7 (solute carrier family 16 member 7)
- SLC24A1 (solute carrier family 24 member 1)
- SNTB2 (syntrophin beta 2)
- TERF2 (telomeric repeat binding factor 2)
- TMED6 (transmembrane p24 trafficking protein 6)
- TXNRD1 (thioredoxin reductase 1)
- UTP4 (UTP4 small subunit processome component)
- VPS4A (vacuolar protein sorting 4 homolog A)

Gene set: LOGICAL MEMORY (DELAYED RECALL) IN NORMAL COGNITION
